Organism: Homo sapiens
Source: miEAA, miRTarBase mature

microRNAs (1):
- hsa-miR-148b-3p

microRNA set: TPTE2
